tcn1
Homo sapiens, Harmonizome dataset GeneRIF Biological Term Annotations

transcobalamin I (vitamin B12 binding protein, R binder family). This gene encodes a member of the vitamin B12-binding protein family. This family of proteins, alternatively referred to as R binders, is expressed in various tissues and secretions. This protein is a major constituent of secondary granules in neutrophils and facilitates the transport of cobalamin into cells. [provided by RefSeq, Jul 2008] (NCBI Entrez Gene Database, 6947)

Set type: biological term
Association: gene-biological term associations from literature-supported statements describing functions of genes
Measurement: association by literature curation

Genes (3):
- HOXB13 (homeobox B13)
- KRT15 (keratin 15)
- TCN1 (transcobalamin 1)
